# arachidonate epoxygenase activity

Organism: Bos taurus
Source: Gene Ontology annotations
Aspect: molecular function
Evidence codes: IBA biological aspect of ancestor

Catalysis of an NADPH- and oxygen-dependent reaction that converts arachidonic acid to a cis-epoxyeicosatrienoic acid.

Genes annotated directly: enables, IBA (5):
- CYP2B6 (cytochrome P450 family 2 subfamily B member 6)
- CYP2F1 (cytochrome P450 family 2 subfamily F member 1)
- CYP2E1 (cytochrome P450 family 2 subfamily E member 1)
- E1B8U6
- CYP2B39 (cytochrome P450 family 2 subfamily B member 39)

Identifier: GO:0008392
Synonyms: arachidonic acid epoxygenase activity
Parent terms: is a arachidonate monooxygenase activity
